microRNA: hsa-miR-3194-3p
Species: Homo sapiens
Database: ENCORI (starBase), predicted sites supported by Argonaute CLIP-seq

Targets (1009):
AAGAB, ABAT, ABCD4, ABHD2, ABL1, AC005324.3, AC010132.3, AC026954.2, AC087721.2, AC091959.1, AC118553.2, AC132217.2, ACER3, ACTN4, ACTR1B, ADAR, ADARB1, ADCY1, ADD1, ADD2, ADGRG1, ADM2, ADNP, ADPGK, ADRA2A,
ADRB1, AEN, AFF4, AGPAT5, AHRR, AK5, AKAP10, AKAP12, AKAP6, AL096711.2, AL139300.1, ALDH5A1, ALKBH5, ALPK3, AMBRA1, AMOTL1, ANAPC15, ANKFY1, ANKRD1, ANKRD11, ANKRD52, ANKRD9, ANKS6, ANTXR1, AP5B1,
APOB, APPL1, AQP1, ARCN1, ARHGAP32, ARHGAP5, ARID1A, ARID1B, ARID3B, ARRDC3, ASB7, ASXL1, ATAD2B, ATP1A2, ATP1B2, ATP2A2, ATP2B1, ATP2B2, ATP2B4, ATP6V0D1, ATP6V0E2, ATXN1, ATXN1L, ATXN7L3, ATXN7L3B,
AZIN1, BATF3, BAZ2A, BAZ2B, BET1L, BGN, BICD2, BIRC5, BLOC1S6, BLTP3A, BLZF1, BMAL2, BMF, BMP7, BRD3, BRD4, BRWD1, BSDC1, BSN, BTN3A2, BTRC, BZW2, C1orf198, C2CD2, C2orf68,
C6orf89, C7orf25, C8orf33, CA12, CACNA1I, CACUL1, CADM2, CALM1, CALU, CAMTA2, CAND1, CARHSP1, CASK, CAST, CAVIN1, CBL, CCDC137, CCDC186, CCDC50, CCDC85C, CCNT1, CCNY, CCPG1, CD46, CD59,
CDC25B, CDC42BPA, CDC42EP1, CDCA8, CDIN1, CDIP1, CDK12, CDK19, CDK2AP2, CDK5R1, CDK6, CDON, CDV3, CDX2, CELF1, CELF2, CEMIP2, CEP78, CEP85, CERS6, CERT1, CHD2, CHD8, CHKA, CHLSN,
CHML, CIPC, CIZ1, CLASP1, CLCN5, CLCN7, CLDN5, CLUH, CMAS, CNIH2, CNN2, CNNM1, CNNM4, COL12A1, COL27A1, COL5A1, CPEB2, CPT2, CREB3L2, CREBRF, CRLF3, CRTAP, CRTC3, CRY2, CSF1,
CSF3, CSNK1A1, CSNK1G1, CSNK2A1, CSRNP3, CSTB, CTIF, CTTNBP2NL, CUL3, CUX1, CXCL12, CYFIP2, CYRIA, CYTH1, CYTH3, CZIB, DACH1, DBNDD1, DBNDD2, DCAF10, DCAF5, DCAF7, DCAKD, DCTN5, DDAH1,
DDOST, DDX18, DENND11, DENND5B, DERL2, DESI1, DFFA, DGCR2, DGLUCY, DHDDS, DIRAS2, DLD, DLG3, DLST, DNAJB1, DNAJB14, DNAJB5, DNAJC5, DNM3, DNMT1, DNMT3B, DPH7, DPYSL5, DST, DSTYK,
DTYMK, DUSP4, DYRK3, E2F4, EFCAB14, EFNB1, EGR1, EHD4, EIF1, EIF4E2, EIF4EBP2, EIF4H, EIF5, ELAVL1, ELAVL4, ELK4, ELL, ELOA, ELP6, EMC4, EMD, EMP2, ENPP1, ENSA, EPAS1,
EPB41, EPB41L1, EPG5, EPSTI1, ERBIN, ERGIC1, ERMP1, ERRFI1, ESRRA, ESYT1, ETNK2, ETS1, EXT1, FAM107A, FAM107B, FAM117A, FAM117B, FAM131A, FAM199X, FAM204A, FAM20B, FAM234A, FAM32A, FAM3C, FAM8A1,
FASN, FAT1, FBXL20, FBXL3, FBXO10, FBXO32, FBXO8, FCHSD2, FDFT1, FER, FGF1, FGFR2, FHIP1A, FICD, FIGN, FITM2, FKBP10, FKTN, FLRT2, FNIP2, FOXK1, FOXP4, FYCO1, FZD5, G3BP1,
GABPA, GABRB2, GARRE1, GART, GAS2L1, GCC2, GCLM, GFPT1, GFRA1, GLG1, GLS, GMEB2, GMPPB, GNA12, GNAI3, GNAQ, GNB5, GNE, GOLGB1, GOLM1, GOLPH3, GPATCH11, GPATCH8, GPC1, GPR107,
GPR155, GPR158, GPS2, GRAMD1A, GRB2, GREB1L, GRHL2, GRIN2A, GRIN2B, GRK3, GSK3A, GSK3B, GSN, GSPT1, GTF3C4, GTPBP1, GUCY1A1, GXYLT1, H2AC6, H2AZ2, H3C14, H3C15, H6PD, HBEGF, HCLS1,
HDGFL2, HECA, HELZ2, HERC2, HES7, HGH1, HHEX, HHIP, HIC2, HMG20A, HMGA2, HMGCR, HMGXB3, HMOX1, HNRNPA3, HNRNPC, HNRNPDL, HNRNPH1, HOMEZ, HOXA11, HOXC10, HS3ST3B1, HSDL1, HSP90AA1, HTATIP2,
HYCC1, HYOU1, ICE1, ID3, ID4, IDH2, IFFO2, IFNAR1, IGF2, IGF2BP1, IGF2R, IGFBP5, INPP5E, INPP5F, IRF2BP2, ISG20L2, ITGA5, ITM2C, ITPRID2, JADE3, JAKMIP1, JCHAIN, JMJD1C, JPT2, KANSL3,
KCNA7, KCNB1, KCNC4, KCNJ8, KCTD12, KCTD5, KDELR2, KDM4A, KHDRBS1, KIAA0319L, KIAA0408, KIAA0930, KIAA1191, KIAA1549L, KIAA1958, KIF18B, KIF3B, KLC1, KLF12, KLF3, KLHL18, KLHL2, KMT2C, KNOP1, KRT8,
KXD1, LARP4B, LATS1, LCLAT1, LDLR, LIMD1, LIMK1, LIN7C, LMBR1L, LMNB1, LMTK2, LNPEP, LPIN2, LRRC58, LSG1, LSM12, LSM14A, LTO1, LUC7L2, LURAP1L, LUZP1, MACF1, MAFG, MAFK, MAGEE1,
MAGT1, MAML1, MAN1A1, MANEAL, MAP2K1, MAP3K20, MAP3K3, MAPK1, MAPK9, MAPKAP1, MAPKAPK2, MAPKAPK3, MARCHF8, MARVELD1, MBNL1, MBNL3, MBP, MCC, MCCC1, MCM2, ME2, MECP2, MED15, MED22, MEF2D,
METAP2, METTL13, METTL3, METTL9, MFN2, MGLL, MGRN1, MICU1, MIDEAS, MIEF1, MIGA1, MKRN3, MLEC, MME, MMP16, MMP2, MMP24, MOGS, MPHOSPH8, MRPL35, MRPS25, MRTFB, MSL2, MTCL2, MTCL3,
MTF2, MTG2, MTMR3, MTMR4, MTSS2, MTUS1, MVB12B, MXD1, MYC, MYO10, MYO1C, MYO5A, NAA60, NAP1L3, NAT9, NAV1, NAV2, NCALD, NCEH1, NCLN, NCOA6, NCOA7, NDRG4, NDST1, NDUFA2,
NDUFAF8, NDUFV3, NECAP1, NEDD4L, NEK4, NEK7, NEMP1, NF1, NF2, NFAT5, NFATC2IP, NFATC3, NFIB, NKAPD1, NKX6-1, NOL11, NOL9, NOLC1, NOP9, NOTCH2, NPLOC4, NPRL3, NR6A1, NSD1, NTRK2,
NUDCD3, NUFIP2, NUP210, NUP58, NUSAP1, OGA, OLFML2A, ONECUT2, OPCML, OSBP2, OTUD1, OTUD3, OTUD4, OTUD7B, OTULIN, P2RX5, PA2G4, PADI2, PAGR1, PALM2AKAP2, PALS1, PANX1, PARM1, PAXIP1, PBX1,
PCDH7, PCGF3, PCYT1A, PDCD6-AHRR, PDCD6IP, PDE3A, PDGFA, PDK1, PDK3, PDLIM5, PDPR, PDXDC1, PDXK, PEDS1, PFDN1, PGP, PHACTR2, PHC3, PHETA1, PHF12, PHF19, PHF5A, PHTF2, PIDD1, PIGM,
PIP4K2B, PITPNB, PKN2, PKNOX1, PLAG1, PLAGL2, PLD3, PLEKHA5, PLEKHB1, PLK1, PMPCB, PNP, PODXL, POFUT1, POLDIP3, POLR2M, POU3F2, PPARA, PPM1F, PPP1R15B, PPP1R37, PPP1R8, PPP2R5C, PPP3CA, PPP4R1,
PREPL, PREX2, PRKAB2, PRKX, PRLR, PRMT2IP, PROSER3, PRPF38B, PRR14L, PRRC2C, PRUNE1, PSMD2, PSME3, PSMF1, PTGS1, PTK2, PTPN1, PTPN11, PTPRA, PTPRF, PTPRN, PUM1, PURA, PURB, PYGO2,
QSOX2, QTRT2, RAB11A, RAB11FIP1, RAB12, RAB30, RAB39A, RAB3B, RAB3D, RAB6B, RAB9A, RABGAP1, RAC1, RACK1, RAD1, RALGPS2, RALYL, RAN, RAP1GAP2, RAPGEF1, RAPGEF2, RBBP6, RBBP9, RBFOX3, RBM15B,
RBM27, RBM28, RBM3, RBMS2, RC3H1, RCC1, REPS2, RETREG1, RETREG3, RETSAT, REXO2, RFX1, RHOQ, RIC8A, RICTOR, RIMS4, RMND5A, RNF114, RNF125, RNF169, RNF207, RNF213, RNF44, ROCK1, RPL7L1,
RPL8, RPS6KA3, RRAGD, RREB1, RSL1D1, RTL10, RTN4RL2, RUSC2, S100A13, S100P, SAMD11, SAMD8, SAMD9L, SARNP, SART3, SCAMP5, SCN3B, SCRN1, SDC1, SEC22C, SEC31A, SELENOI, SEPHS2, SEPTIN8, SERINC2,
SERTAD2, SESN3, SETD2, SF3A1, SFRP1, SFXN1, SGCB, SGPL1, SH3BP2, SH3PXD2A, SH3PXD2B, SHANK3, SHCBP1, SHISA5, SHMT2, SIKE1, SIN3B, SIRT7, SLC11A2, SLC1A2, SLC25A36, SLC25A44, SLC26A2, SLC31A1, SLC35A4,
SLC35B2, SLC35D1, SLC35E1, SLC35E2B, SLC35F2, SLC36A1, SLC38A9, SLC44A1, SLC45A4, SLC4A7, SLC52A2, SLC5A3, SLC60A2, SLC6A6, SLC71A1, SLC7A6, SLC9A1, SLMAP, SMAD3, SMAD4, SMAP2, SMG1, SMIM29, SMPD4, SMURF2,
SNRPN, SNURF, SNX30, SNX5, SOAT1, SOCS1, SON, SORT1, SOX7, SOX9, SPATS2, SPEN, SPOCD1, SPOCK2, SPTLC2, SREBF2, SRF, SRGAP1, SRGN, SRPRA, SRRM2, SS18L1, SSH1, SSH2, SSNA1,
SSR1, ST3GAL2, ST6GAL1, STAT3, STC1, STEAP3, STIM2, STIMATE, STING1, STK4, STX3, STX6, SYNCRIP, SYNE3, SYNGR1, SYNJ1, SYS1-DBNDD2, SYT11, SZRD1, TAB1, TACC1, TAF1C, TANC2, TBC1D14, TBC1D2,
TBC1D20, TBC1D4, TBC1D5, TBC1D9B, TBL1X, TBL1XR1, TBPL1, TBX2, TBX3, TCEANC2, TCF4, TEAD1, TECPR2, TELO2, TENT5A, TES, TFDP1, TFDP2, TFRC, TGOLN2, THEM6, THOC5, THUMPD2, THY1, TICAM2,
TIMM29, TIMP3, TK2, TLE1, TMBIM6, TMED2, TMED4, TMED7-TICAM2, TMED8, TMEM130, TMEM14A, TMEM18, TMEM181, TMEM214, TMEM218, TMEM230, TMEM245, TMEM263, TMEM43, TMEM47, TMOD3, TMPPE, TMTC2, TNFRSF10D, TNFRSF1B,
TNRC6B, TNS1, TNS2, TNS3, TOMM34, TOMM40L, TPD52L2, TPM4, TPRG1L, TRAF3, TRAM2, TRANK1, TRAPPC14, TRAPPC6B, TRIM3, TRIM35, TRIM56, TRIM65, TRIM68, TRIM9, TRIO, TRIOBP, TRMT10B, TSC22D1, TSC22D3,
TSPAN1, TSPAN14, TSPAN3, TSPYL4, TTBK2, TTC9, TTL, TTN, TUFT1, TULP3, TWF2, TXNRD2, UBE2D4, UBE2E2, UBE2G2, UBE2H, UBE2I, UBE2K, UBE2Z, UBFD1, UBN1, UBQLN4, UBR4, UBR7, UBXN1,
UBXN2B, UBXN4, UGCG, UGGT1, UHMK1, ULK2, UNC13A, UQCC1, URM1, USP14, USP24, USP9X, VAC14, VAPB, VAT1, VAT1L, VEGFA, VPS26B, VPS35, VPS41, WAC, WASF2, WASF3, WASHC4, WDCP,
WDFY1, WDR37, WDR47, WDR82, WIPF1, WNK1, WNK2, WSB1, WSB2, WWTR1, YDJC, YIPF6, YJEFN3, Z83844.1, ZBTB20, ZBTB33, ZBTB34, ZBTB38, ZBTB43, ZC3H7B, ZDHHC3, ZFHX3, ZFP36L2, ZFR, ZFYVE16,
ZFYVE21, ZFYVE26, ZHX3, ZNF107, ZNF12, ZNF138, ZNF146, ZNF25, ZNF275, ZNF286A, ZNF3, ZNF302, ZNF322, ZNF362, ZNF502, ZNF507, ZNF512B, ZNF561, ZNF562, ZNF598, ZNF652, ZNF655, ZNF664, ZNF70, ZNF703,
ZNF704, ZNF707, ZNF710, ZNF737, ZNF791, ZNF83, ZNF91, ZNRF2, ZSWIM6
